perinucleolar compartment (GO:0097356)
Mus musculus, miEAA, GO Annotations indirect mature

microRNAs (10):
- mmu-miR-181a-5p
- mmu-miR-190a-5p
- mmu-miR-19b-3p
- mmu-miR-223-3p
- mmu-miR-23a-3p
- mmu-miR-23b-3p
- mmu-miR-26a-5p
- mmu-miR-297a-5p
- mmu-miR-541-5p
- mmu-miR-758-3p
